Phenotype: decreased membrane lipid binding
Species: Schizosaccharomyces pombe
Database: PomBase single-locus phenotype annotations
Description: A molecular function phenotype in which occurrence of binding to a lipid in a membrane by a gene product (usually a protein) in a mutant is decreased. The affected gene product may be encoded by the mutated gene, or by a different gene.
Identifier: FYPO:0007252
Synonyms: decreased binding to lipid in membrane; reduced membrane lipid binding
Parent terms: is a decreased lipid binding

Genes whose perturbation gives this phenotype (1):
- tam41 (putative protein Tam41): tam41-Cdelta33 (partial_amino_acid_deletion, Not assayed or wild type, Enzyme assay data) PMID:31178220; tam41-Cdelta25 (partial_amino_acid_deletion, Not assayed or wild type, Enzyme assay data) PMID:31178220
